Gene set: nucleoside diphosphate metabolic process
Species: Homo sapiens
Database: Harmonizome dataset GO Biological Process Annotations 2025
Description: The chemical reactions and pathways involving a nucleoside diphosphate, a compound consisting of a nucleobase linked to a deoxyribose or ribose sugar esterified with diphosphate on the sugar. (Gene Ontology, GO_0009132)
Link: http://amigo.geneontology.org/amigo/term/GO:0009132
Set type: biological process
Association: gene-biological process associations from curated gene annotations
Measurement: association by literature curation

Genes (7):
ENTPD3, RRM2, ENTPD1, ENTPD2, RRM1, ENTPD8, RRM2B
